Organism: Homo sapiens
Source: DISEASES (Jensen lab), knowledge channel; confidence from 1 to 5

Genes annotated directly (1):
- FLNB (filamin B): confidence 5, MedlinePlus

Term: Larsen syndrome
A syndrome that is characterized by autosomal dominant inheritance of large-joint dislocations and characteristic craniofacial abnormalities.
Identifier: DOID:14764
Synonyms: dominant Larsen syndrome; Larsen syndrome, autosomal dominant; Larsen syndrome, dominant type; LRS
Parent terms: is a autosomal dominant disease; is a cleft palate; is a Joint Dislocations; is a Larsen Syndromes; is a Tooth Abnormalities; is a cleft lip
